microRNA set: NONHSAG006166
Species: Homo sapiens
Database: miEAA, NPInter mature

microRNAs (3):
- hsa-miR-3184-3p
- hsa-miR-423-5p
- hsa-miR-708-3p
